Organism: Danio rerio
Source: Alliance of Genome Resources disease annotations
Evidence codes: IEA electronic annotation

Associated genes (7):
- brinp3a.1 (BMP/retinoic acid inducible neural specific 3a, tandem duplicate 1): implicated via orthology, IEA based on BRINP3 (Hsa)
- brinp3a.2 (BMP/retinoic acid inducible neural specific 3a, tandem duplicate 2): implicated via orthology, IEA based on BRINP3 (Hsa)
- brinp3b (BMP/retinoic acid inducible neural specific 3b): implicated via orthology, IEA based on BRINP3 (Hsa)
- ccl38.1 (chemokine (C-C motif) ligand 38, duplicate 1): marker via orthology, IEA based on CCL2 (Hsa)
- ccl38.6 (chemokine (C-C motif) ligand 38, duplicate 6): marker via orthology, IEA based on CCL2 (Hsa)
- ccr11.1 (chemokine (C-C motif) receptor 11.1): marker via orthology, IEA based on CCR2 (Hsa)
- ccr2 (C-C motif chemokine receptor 2): marker via orthology, IEA based on CCR2 (Hsa)

Disease: peri-implantitis
A peri-implant disease characterized by inflammation in the peri-implant mucosa and progressive loss of supporting bone.
Identifier: DOID:0070770
Synonyms: periimplantitis
Parent terms: is a peri-implant disease
